GO term: positive regulation of endothelial cell proliferation
Species: Gallus gallus
Database: Gene Ontology annotations
Description: Any process that activates or increases the rate or extent of endothelial cell proliferation.
Identifier: GO:0001938
Synonyms: up regulation of endothelial cell proliferation; up-regulation of endothelial cell proliferation; upregulation of endothelial cell proliferation
Parent terms: is a regulation of endothelial cell proliferation; is a positive regulation of epithelial cell proliferation
Regulates: positively regulates endothelial cell proliferation
Child terms with annotated genes: positive regulation of blood vessel endothelial cell proliferation involved in sprouting angiogenesis (7); positive regulation of vascular endothelial cell proliferation (5)
Aspect: biological process
Evidence codes: IBA biological aspect of ancestor; IEA electronic annotation; ISS sequence or structural similarity

Genes annotated directly (3):
- GDF2 (growth differentiation factor 2): involved in, IBA; IEA
- MYDGF (myeloid derived growth factor): involved in, IBA; IEA
- VEGFA (vascular endothelial growth factor A): involved in, ISS

Genes annotated directly: involved in, IEA (21):
- EGR3 (early growth response 3)
- EGF (epidermal growth factor)
- PDCD6 (programmed cell death 6)
- BMP6 (bone morphogenetic protein 6)
- KDR (kinase insert domain receptor)
- AGGF1 (angiogenic factor with G-patch and FHA domains 1)
- AKT3 (AKT serine/threonine kinase 3)
- BMP4 (bone morphogenetic protein 4)
- FLT4 (fms related tyrosine kinase 4)
- IL10 (interleukin 10)
- PPP1R16B (protein phosphatase 1 regulatory subunit 16B)
- SIRT1 (sirtuin 1)
- PIK3CD (phosphatidylinositol-4,5-bisphosphate 3-kinase catalytic subunit delta)
- F3 (coagulation factor III, tissue factor)
- SCG2 (secretogranin II)
- PRKD1 (protein kinase D1)
- NR4A1 (nuclear receptor subfamily 4 group A member 1)
- PRKCA (protein kinase C alpha)
- ITGB3 (integrin subunit beta 3)
- HMGB2 (high mobility group box 2)
- NRAS (neuroblastoma RAS viral oncogene homolog)

Further genes annotated to more specific terms (10):
- FGFBP1 (fibroblast growth factor binding protein 1)
- AGTR1 (angiotensin II receptor type 1)
- GATA2 (GATA binding protein 2)
- FGFR1 (fibroblast growth factor receptor 1)
- ITGA4 (integrin subunit alpha 4)
- HMOX1 (heme oxygenase 1)
- JCAD (junctional cadherin 5 associated)
- ADAM17 (ADAM metallopeptidase domain 17)
- PLCG1 (phospholipase C gamma 1)
- NUS1 (NUS1 dehydrodolichyl diphosphate synthase subunit)
